# transmembrane receptor protein serine/threonine kinase activity (GO:0004675)

Organism: Danio rerio
Source: FishEnrichr library GO Molecular Function 2018
Set type: genes annotated to a Gene Ontology molecular function

Genes (18):
- acvr2aa (activin A receptor type 2Aa)
- acvr1ba (activin A receptor type 1Ba)
- bmpr2a (bone morphogenetic protein receptor type 2a)
- tgfbr1a (transforming growth factor, beta receptor 1 a)
- acvr1bb (activin A receptor type 1Bb)
- bmpr1ab (bone morphogenetic protein receptor type 1Ab)
- bmpr1aa (bone morphogenetic protein receptor type 1Aa)
- si:dkey-101k6
- LOC100331938
- bmpr1ba (bone morphogenetic protein receptor type 1Ba)
- tgfbr2b (transforming growth factor beta receptor 2b)
- acvr2ba (activin A receptor type 2Ba)
- acvrl1 (activin A receptor like type 1)
- tgfbr1b (transforming growth factor, beta receptor 1 b)
- bmpr2b (bone morphogenetic protein receptor type 2b)
- bmpr1bb (bone morphogenetic protein receptor type 1Bb)
- acvr2ab (activin A receptor type 2Ab)
- acvr1l (activin A receptor, type 1 like)
